Disease: neurodevelopmental disorder with hypotonia, impaired language, and dysmorphic features
Species: Homo sapiens
Database: Alliance of Genome Resources disease annotations
Description: An autosomal dominant intellectual developmental disorder characterized by global developmental delay, intellectual disability, severe speech impairment, hypotonia, distinctive craniofacial features, and variable multisystem involvement that has material basis in de novo heterozygous mutation in the CHAMP1 gene on chromosome 13q34.
Identifier: DOID:0070070
Synonyms: autosomal dominant intellectual developmental disorder 40; autosomal dominant mental retardation 40; autosomal dominant non-syndromic intellectual disability 40; CHAMP1 disorder; CHAMP1-related neurodevelopmental disorder; INTELLECTUAL DISABILITY, AUTOSOMAL DOMINANT 40
Parent terms: is a autosomal dominant intellectual developmental disorder
Evidence codes: IAGP association of genotype and phenotype

Associated genes (1):
- CHAMP1 (chromosome alignment maintaining phosphoprotein 1): implicated, IAGP
